Organism: Homo sapiens
Source: Harmonizome dataset CTD Gene-Chemical Interactions
Set type: chemical
Association: gene-chemical associations by manual literature curation
Measurement: association by literature curation

Genes (32):
- ACTA2 (actin alpha 2, smooth muscle)
- ATG5 (autophagy related 5)
- BMP7 (bone morphogenetic protein 7)
- CASP3 (caspase 3)
- CCN2 (cellular communication network factor 2)
- CDH1 (cadherin 1)
- CYB5A (cytochrome b5 type A)
- CYP1A1 (cytochrome P450 family 1 subfamily A member 1)
- CYP1A2 (cytochrome P450 family 1 subfamily A member 2)
- EIF2S1 (eukaryotic translation initiation factor 2 subunit alpha)
- EPAS1 (endothelial PAS domain protein 1)
- GREM1 (gremlin 1, DAN family BMP antagonist)
- HAVCR1 (hepatitis A virus cellular receptor 1)
- HMOX1 (heme oxygenase 1)
- HRAS (HRas proto-oncogene, GTPase)
- IFNG (interferon gamma)
- IRF1 (interferon regulatory factor 1)
- KEAP1 (kelch like ECH associated protein 1)
- KRAS (KRas proto-oncogene, GTPase)
- MAPK1 (mitogen-activated protein kinase 1)
- MAPK3 (mitogen-activated protein kinase 3)
- NFE2L2 (NFE2 like bZIP transcription factor 2)
- NFKBIA (NFKB inhibitor alpha)
- NOS2 (nitric oxide synthase 2)
- NQO1 (NAD(P)H quinone dehydrogenase 1)
- PARP1 (poly(ADP-ribose) polymerase 1)
- POR (cytochrome p450 oxidoreductase)
- RELA (RELA proto-oncogene, NF-kB subunit)
- SMAD1 (SMAD family member 1)
- SMAD5 (SMAD family member 5)
- SMAD9 (SMAD family member 9)
- VEGFA (vascular endothelial growth factor A)

Gene list: aristolochic acid I
Link: http://ctdbase.org/detail.go?type=chem&acc=C000228
